Organism: Homo sapiens
Source: miEAA, miRTarBase mature

microRNAs (16):
- hsa-miR-30b-5p
- hsa-miR-764
- hsa-miR-3919
- hsa-miR-30c-5p
- hsa-miR-5585-3p
- hsa-miR-125a-3p
- hsa-miR-4772-3p
- hsa-miR-4786-5p
- hsa-miR-3934-5p
- hsa-miR-30d-5p
- hsa-miR-7-5p
- hsa-miR-1306-5p
- hsa-miR-30e-5p
- hsa-miR-4756-3p
- hsa-miR-30a-5p
- hsa-miR-6502-3p

microRNA set: IFNE
